Organism: Homo sapiens
Source: Harmonizome dataset ESCAPE Omics Signatures of Genes and Proteins for Stem Cells
Set type: PubMedID
Association: gene-PubMedID associations by PubMedID of publication reporting gene signature
Measurement: association by data aggregation

Genes (1603):
RBM3 GNB2 RRM2B PHC1 EFEMP2 KCNH2 HOXB13 ELF3 TMEM50B BRD8 KLC4 LDB1 ZC3H7A NUPR1 CYTH3 SHF SNX10 TRUB2 RFTN2 HSD17B11 KAT7 JADE2 B3GNT4 SLC25A36 SSNA1
USE1 STEAP3 ZNF205 ADRB1 SNX1 DUSP6 TXNRD2 ARAP1 SLCO4C1 BTG2 HSD17B14 THOC1 KIF1B CFAP52 TEAD2 PHETA1 MIMS1 CHST3 PDCL3 MSN CKS1B ZBTB40 YWHAG FAHD1 FYRD1
CREB3 TCEANC SOX2 ANKRD13A DOHH CHCHD10 PEX12 CCN1 CD82 PLEKHH3 TFB2M TMEM97 PFKP PRUNE1 COBL NOTCH1 PRR11 NPHS1 RPAP1 ACP5 ACCS SLC6A15 PLBD1 TMOD3 CNIH3
SLC12A8 TXNIP TUFT1 LYRM7 MTBP KRT19 PDXK PGGHG MMP11 PDIA5 DHODH STT3B RPL22 SDF2L1 BABAM2 HSPA1B CHMP2A MOSPD3 FOXB1 XRN2 CYB5R1 RAD9A TXNDC17 EVX1 UHRF1
BMF KIF20A CSRP1 BRWD1 KYAT1 ANGEL2 CIC ODR4 GSK3B TRIOBP KLHL18 TLE2 SLC25A19 APOBR MFN2 ABI3 DNPEP POFUT2 CARHSP1 SUN2 NMUR1 CAPNS1 IPO9 CMTM6 ZFP57
CLTC L1CAM VCPIP1 RBBP5 ASCL2 DYNC2I2 ANXA2 RICTOR NABP1 RHOF PDIK1L MTSS1 HOXD9 DRAM2 VEGFC MYO5A H4C1 TRIB3 SMAD7 CFAP263 PLEKHF1 DERL2 TMEFF2 PHLDB1 IRX5
LTK RNF151 H1-3 LNPEP STXBP2 LEFTY1 CLCN6 VAT1 DST CA7 HOOK2 TGIF1 PRPH MRPL49 GCGR LMBR1L LIN28A ACADS EIF4H RDX GPR135 AK1 JUP LYRM1 SPIC
TCL1A EVX2 CHTF8 ZFP36L1 HNF1B CAMK2B DCTN2 TRIM35 KAT2A EPCIP GID8 HYPK SLC6A7 MORF4L1 TMEM230 PMP22 EFNA5 NUP43 IRF2BPL EIF2A SF3A2 ZC3H12A PLCD1 TRPM4 ZFP36L2
GPX1 LRRC34 ZCCHC7 RALB MMP14 UGGT1 ALS2 ADGRE5 SHC1 DHX35 ALKBH2 ADA ENO1 PHLDA2 CDC37L1 GABARAPL2 UNC13A NCOR2 MYL12A MGAT3 ZNHIT3 METTL18 SLC10A7 SLC39A4 LRATD1
HOXA13 IRGQ WSB2 GTPBP6 ENO3 HPS3 SKI CLN3 H1-1 RPS26 RNMT UBLCP1 NUTF2 GPC1 YBX1 PUM1 TM4SF5 GFPT2 ATG7 CSNK1G1 ACBD4 CEP95 MAP1B GMNN TPM4
DPYSL5 KCNC2 SLC25A39 ADORA1 CERS4 FBXO15 ELP1 SLC7A5 SUSD2 DOCK1 TACC3 ZFYVE28 RIMOC1 PLEC SLC20A1 PPP1R35 PKD2 RPL21 SURF6 TRIM8 SMYD2 SORCS2 CTSW TCTA DNAJC28
RAB5IF CDC42BPB DYNLT4 MSH6 ZNF367 ARRDC5 SLC44A1 PTPN14 JAM2 STK32A FOSL1 HYAL2 SLC19A3 DIDO1 ZNF260 INTS3 PRKAR1B CASQ2 PRDX5 DCAF10 OTX2 GPA33 MRPL38 CMC1 CIPC
FARP2 PARP14 HOXD10 TTL ZNF251 IFNAR2 AKAP19 THUMPD1 CABP1 RND2 POU2F1 NID1 ZNF428 GRSF1 TBL1XR1 PLCD3 H2AX H2AC6 LAMC2 SPINT1 TNIP2 EBF1 DDX19B PTPRS KLF5
LURAP1L HAND1 RANGRF RPL10 RHBDD2 H2BC14 ICAM1 THBS2 PPP2R3C PGM2 KRT17 EPHB3 NPC2 FXYD4 KCNH3 MCL1 AHNAK SCN4B CRIPTO PPP6C SASH3 BOLA2 COG1 SLC25A5 ARL4C
ETFB PYCARD ESCO2 TCP11L2 PTMA SPTY2D1 FOXF1 GFRA2 LRRC2 ANKRD10 ATP2A3 LRRC75B ATF2 MARK2 PLEKHF2 ZNF274 HTR5BP NOXO1 KCNH8 PPOX SLC1A4 GJB5 PARP1 RPAIN GATA3
ATN1 PDLIM5 SHCBP1L TPPP3 GLTP FDXACB1 SHISA2 KIFC1 PPP1R14B B3GALT6 MUS81 SALL4 SLC18A3 UTF1 REST ZNRF1 EXOC3L1 HNRNPA1 CHRNB4 TRIM46 HSF4 PCNA CNIH4 PYM1 SLC38A2
RPL23 TLE6 ESRP2 EN2 GTF3C6 C6orf62 KAT14 SARNP USP21 PHYHD1 CRIP1 SGO1 CKB GDPD5 BCAR1 SP1 RASGRP2 TBL1X MAD2L2 IGF2BP3 ZSWIM3 KLF13 NEK2 CYP2S1 MAX
PRMT2 TNFAIP1 CSNK1A1 ADH5 SH3BGRL2 CFAP68 PTPN12 LMAN2L IFRD1 CDIN1 CLNS1A OTUD7B MARS2 SH3GL1 LRCH4 RTN3 PGCKA1 PAK1IP1 FSCN1 UBE2C MYL7 NDN ANXA7 CST3 KDM5B
PPP1R15B DYNC1I2 MYC PLCB3 CNGA1 MPIG6B FEV MOS DKKL1 CCHCR1 ZIC5 IFT140 TRIM7 TKFC SAE1 SLC25A1 RBKS ZNF566 TUBB2A EGR1 CCDC83 SOX13 HTRA1 SYNGR3 YWHAH
GPR84 ACOT9 PIDD1 PCP2 RACGAP1 SOCS2 GPRC5C NPEPPS XPO1 STK40 PDE6A MRPS12 ZFP36 METTL24 SPMAP1 ST6GALNAC6 SLC3A2 SLC38A4 INPP5K PROKR2 AANAT WDFY3 H2AC14 GLUL HRK
YPEL3 TMEM125 NODAL SP5 SLC8B1 H2AC7 CAD TXNDC9 SPRED2 MAPT DCAF12 BCCIP CAVIN3 TMEM168 SEC13 MAP2K7 ACTG1 ARHGAP22 MYBL2 UTP4 ZNF704 CCDC25 KRT85 PLOD3 SIGMAR1
NANOG PLA2G15 RAB5B CXCL14 GIPC2 C14orf119 TOB2 HNRNPUL1 SLC35F5 SOX30 MNAT1 RNF207 TMEM63C DARS2 TK2 GTF2A1 BDNF NSFL1C CDC42EP2 IDH1 USP10 CPSF4L ARHGAP26 NPDC1 CPSF1
FAAH GNGT2 RIPK1 NANOS3 RYBP RBM38 EZR TBC1D17 MAP1LC3B SACM1L MTFR1 NLN ARHGAP30 TEX36 LGTN TMBIM4 HOXC12 ZNF408 MPZ ESPN TWF2 TRIM14 GLCCI1 BLOC1S1 NUP160
RPL7A TMEM51 CNPPD1 KIF2C XBP1 TOP3A PPIP5K1 GMPR2 RPS2 CBX5 ZNF76 APOE HINFP SALL1 ROR2 VASP C2CD2L PTCH2 MATCAP1 PLA2G6 ZNF616 ACIN1 AMBRA1 THRAP3 KLF16
HOXA7 CAPN2 NR2C2AP TPR CKAP2L TMEM177 DEF6 S1PR2 CAMK2N1 HEXB ZFP41 IL36R ADAMTS4 SLC1A1 ATG14 RPRM C16orf46 C1orf115 EPB41L1 C8orf58 TMEM109 FAAP24 HDAC5 MSH5 CPPED1
EPB41L5 ARHGEF18 PRDX2 GPR152 OAS2 CCP110 VPS37A CDK5 EMC10 SLC66A3 NPTXR APRT KIF1C NEDD8 MALL RGMA SLC75A1 WNT8A CSRP2 CRYZL1 HELZ ESRP1 BRD9 RET SAMM50
COQ4 AP3B2 HOXB4 ZNF503 CENPH SIX3 NEURL1 EOGT MOCOS ANKRD34C TJP2 TLCD1 MISP ZNF7 CHD9 GOT1L1 ZMYND15 CFL1 H4C6 ZNF687 NKX2-2 HYAL1 ALYREF GSTM1 HYAL3
B3GNT7 DDX5 TNFSF13 PHF23 CYP20A1 EPHA2 ERP44 SLC44A2 RGS19 ARHGAP45 TYW5 ZBTB44 B3GNT9 H3C4 PRDX4 BAIAP2 SERTAD3 SNUPN CBR3 COPS8 AQP5 RANBP17 FMNL1 TFAP2A CDKN1A
NUSAP1 H4C4 UBC SYT14 PIM1 GARS1 ANKRD37 SEC14L1 COMT RHEBL1 PORCN CCT6A LETM2 PMVK TBX6 PAFAH2 ACOT7 H1-2 RTEL1 DPYSL2 FLRT2 HNRNPH1 TMEM131 CDCA7 TLN1
PLTP PYGO2 NBL1 EIF1AX SARS2 PDE8A TCEA3 UBQLN1 CD9 RIPK3 PARP16 FKBP5 NVL FBLN1 MTCL3 AGER BCL3 H2BC15 KLF2 CLPTM1 RPLP2 PMEPA1 PIKFYVE OCLN PEX13
MAP6 FUBP3 ZP3 SLC12A7 B4GALT5 WRAP53 STK35 IER2 MAD1L1 TACR2 INCA1 CLDN14 BIRC6 CTTNBP2NL SOX12 NDUFAF3 BANP NUP88 SFXN3 CD59 EIF4A2 CC2D1B JUNB H2BC8 H3C1
ATF7IP ID2 MYO1B IRF9 ECH1 SPHK2 PAK6 TUBB3 DALRD3 JARID2 INAVA LASP1 HSP90AA1 TBC1D9 GPD2 MNT MOV10 CBX1 SPP1 SLC25A4 COX5A H2AC13 GBX2 LSM4 ADD1
TUBA1C TCP11 IFT20 ARMC6 RPP25 PPIL3 KRTCAP2 CCNL1 ATOH1 TFCP2 MESD MNX1 MREG F2RL1 FAM219B NDC1 DNAAF9 TJP3 TUBA3C RPL19 ZNHIT2 AGFG1 MAPKAPK3 WSB1 MAFB
MTNR1A VPS4B PRDM8 EIF5B N4BP3 HAS3 H2BC3 ZBTB7A CISH RGS20 KRT8 SH3BP1 SATB2 CDX1 LRRC59 CACNB1 OGA LY6G6C FBXO27 RARG CCL27 MIEN1 TBC1D19 ANAPC11 LSM2
ACVR2B TRIP13 HSPB8 PIP5K1C PPP1R10 KIT KLK1 LRRFIP1 TUBB PSPH FCHO2 CCDC38 PLPPR1 HOXA9 TMEM231 GNAI3 CENPT GPRC5A QTRT2 CBX3 CBX4 TIGAR ZNF512 DYRK3 EAPP
ZNF655 ADPRM AIMP2 OIP5 ADGRA2 PGLS FABP5 MSX1 RABIF SLC2A3 POLD1 SLC30A1 CDKL2 WNT1 PRR13 IGSF21 HES1 MTHFR NLRX1 TSPAN9 UNG SGCB LIMK1 MOB4 H2AC8
HOPX GTF2I USP3 PKD1L3 IRAK3 INCENP ZSCAN21 GRTP1 PHYKPL STK11IP TMEM41B CALHM2 NIF3L1 KCTD9 FAM161A COQ10B ARHGAP12 WEE1 SLCO4A1 SMIM3 TXN STMN2 ITGA3 ACKR3 SGTB
ITPKA TMEM129 MRPL13 TCF19 FAF1 DEPDC1B CYP27B1 ECT2 AACS ZNF799 TTC39B AMOTL2 ZC3HAV1 EPHX2 FAM124B CCT4 MSX2 PEX3 AARS1 TMEM63A TSPO GAPDH RWDD1 SDHB EEF1A1
SPRY2 SIX2 GNA11 HS3ST3B1 SETD5 RPA3 ZMIZ1 SDHC ARRDC2 PGAM2 HSPA9 CDKN2C ARMC5 SNAPC2 HSPA1A NAA80 NDRG2 DENND2C PPIB MLLT6 CYP4F3 ARHGAP39 ASXL1 MYOZ1 CFC1
RBM14 CXCL12 OPN3 SPRY4 POU5F1 H4C8 DIAPH3 HOXC6 CLDN7 DSTN RIF1 SLC35F2 HAGH HDAC10 PMS2 LY75 ACKR5 PPP1R9B CCDC77 RNF13 FN1 KIFC3 HMGA2 SERP1 ZFTA
METTL1 BMP4 RNASEH2A CR1L CLPB ATP1B1 BMP8A BCAT2 CAPN5 NOTCH4 RALBP1 GNPDA1 UHMK1 NIBAN2 CALM3 RAF1 TFCP2L1 CBX7 GAD1 AFMID ANAPC2 RAB10 GPD1L CNOT7 PADI2
CD109 CTDSP1 NRM OGFOD1 PDGFA B4GALT3 MYBBP1A EOMES NNAT E2F4 PHF11 MBOAT7 PGAP6 CSTB TRMT112 NRDC PIRT TLNRD1 APOC1 ZNHIT1 KIAA0753 HINT1 HIC2 FXYD1 PLEKHG3
KLF8 SLC4A2 GSG1 ENPP4 FOXRED2 ATG4D RNASEH2B SAMD4B CSPG4 KLF11 ZNF175 SLC5A6 MGA H3C8 MGST3 H2BC7 MAP2 LPAR6 CALU CACNA1A FZR1 SCD PCGF1 EPHA4 CDK5RAP2
FOXD3 ATRAID CMKLR2 KIF9 ANAPC13 DGKA CHST10 CD151 LZTS2 MZF1 EMP1 CDCA5 ARL6IP1 MTARC2 ATAT1 NFATC3 KRABD3 PPM1M EEF2K CLIC1 PIPOX HCFC1 IGF2 LEFTY2 SDF4
ADGRG1 RTN1 KIAA1191 RDH5 SET OXCT1 ZWINT TSPAN4 COL4A2 RANGAP1 UGT1A1 TRADD ATF4 PAK4 USP8 MAP7 IFFO2 THAP11 PPM1L KCTD18 E4F1 TFAP2C PTBP1 UPP1 FIRRM
SDR9C7 PPDPF NDE1 ADPRH ORMDL2 EIF1 MIS12 GIPC1 TRIP4 TBX2 NUCKS1 NKX1-2 GAK RAD23A TMC8 SLC39A14 COL4A1 DSCC1 CABLES2 DDB1 ANLN CAPN10 CDC7 PPIL1 MARS1
GPR139 UCK2 GABARAP RHBDD3 HSPA1L SRRM4 DYNLL1 MANF H3C3 CHAF1A SERTAD2 SEMA6B ZFYVE16 RAX ASS1 DNAH8 NDUFS2 MYBPH NCAM1 DPYS GMFG SUGP2 GDF15 ST14 PINX1
LAPTM4A KYAT3 ADCY4 FBXL8 FZD10 MFSD1 SLC26A2 HAND2 RNF38 SCO1 OCEL1 AP1M1 CATSPERG PPP2R5B STOML1 C9orf152 ALAD SOD2 ITPK1 PCK2 CIMAP1B MPLKIP TMC6 TCOF1 CEPT1
NID2 ACTN1 LIG1 RPS19 DHPS TDH ARL4D ABCC5 PRELID2 CAMK1D TIPRL MED11 CNTNAP1 H2AJ SMCR8 ARL8A DCUN1D3 NFYC UBE2O LGALS3 POLR3B TMEM37 ECHDC2 NELFB HDLBP
ATL3 H4C12 SPATS1 IMP4 KLF4 BRIP1 CCDC141 IRF5 PFN1 SLBP FXYD7 GRHL3 IFITM1 HRC FBXL19 NOL12 ABT1 DSE MIB2 TP53 RPL18 SOX15 SLC12A4 TIAM1 MICU2
C9orf43 SPRED1 PDK1 RPL31 ADAT2 PSEN2 C8orf74 FAM91A1 STMN1 SENP5 KLHDC3 CHML SERINC1 PML DIXDC1 ARNT GABBR1 METTL4 CFDP1 MBOAT2 ANXA5 SLC25A40 UBALD2 JPT1 FMC1
ARV1 RCN1 WFDC2 DSG2 AJUBA CCR6 MINDY1 RASSF1 MYCBP MDK COPS5 CMTM1 IGFBP5 TUBB4B OPLAH AOX1 PRIMA1 MPZL1 PTPN6 SGK1 MAP3K21 SOS1 RNF10 DNLZ PTGES2
ELL CDKN1C MRPS18B IL6ST RAB8A FLAD1 TLCD3A TRIM44 CORO1C SLC13A2 IRF6 CDC42EP3 LEPROT NKAIN3 PPP1R14D PANX1 KCNS3 GJB4 SPATA7 CHL1 SUMO2 IFI30 HNRNPDL SERPINB5 RPL8
EZH1 CDKN1B PLEKHJ1 NECTIN1 DLL4 IMPDH1 TMEM40 ELMO1 POU4F2 RPS14 NOLC1 NAIF1 NCK2 DNAJB3P AP2B1 ADAM19 AKAP1 NLRP3 EPB41L4A SLC25A10 GCLC SLK CLDN4 NFKBIA LRPPRC
OLIG2 CACNA2D3 BAK1 TMEM175 INVS TLX2 MPC2 H4C16 MTMR9 TAGLN2 PDE12 NEK7 SLC15A1 TEDC1 C6orf141 TMEM74 LRSAM1 TAPBP CUL7 NEFL IGSF9 NGFR EMP2 COQ5 RMND5B
STMN3 ZFP42 MAN1B1 ZCCHC14 EDRF1 ATG101 OSR2 KIF5A ADM CRPPA ZSWIM9 SFRP1 FBXO31 LACTB2 GIT2 PDE4DIP RPL13A RPS11 DPAGT1 KATNB1 CSNK1G2 NHEJ1 ARHGAP28 TRMT61A GRIN2A
CIAO2A PCMT1 VSTM5 TBC1D13 C6orf89 DAB1 CRTAP PKM MYBL1 DDAH2 PNKP B4GALNT4 RAC3 GRPEL2 GGA2 OGT ARL15 AGPAT5 SNAPC3 HOXB7 ARHGEF10 NOL3 H3C10 ACTR6 IFITM2
PLAC9 FBXO39 GNA13 SCD5 CASP8AP2 LHB HSPA4L NPR3 RHEB RAB3D ZIC2 SLC25A25 EWSR1 CPT1A NUDT21 PEBP1 RCC1 RLIM ARHGAP1 UBB GSX1 NDRG1 TIMM13 TUBA4A SKA2
TMEM65 SLC30A2 CD80 NDUFB4 SUN1 PAX6 NFATC2 B3GNT5 GATAD2A REEP3 ABHD11 EXOSC5 ARID3A VWC2 ANP32A KLF9 ISLR2 ROBO4 SPRYD3 FGF18 KATNAL1 ZSCAN10 TERF1 RAB20 DIS3L2
ACOT8 SKIDA1 TBXT CXCL16 PARP6 SRP54 CA5A CYGB PLEK2 SRD5A3 SHROOM3 MACROD1 CYP4F22 SLC6A1 MAP3K1 CD38 ABCB8 NAE1 APOA2 EMILIN1 SIAH1 LOX IQGAP1 ALG9 RPL12
PUS10 PPL GGT1 TK1 TULP4 RB1CC1 MPC1 ATF3 CTNNA1 PLEKHG2 DNAJB1 DNAJC21 SFN SLX1B ATG2A NOCT MAPK6 RPS29 HNRNPA2B1 TUBB2B PLIN3 PEF1 CD55 CALR TONSL
AMH KANSL2 LRRN2 GSTP1 LFNG QRICH1 RSPH3 STRM CENPL ETNK2 TRIM25 TYMP NFATC4 CMTM3 LRRC61 DCLK2 ATG9B PNPLA2 CYB5B HEXIM1 ITGB3BP B3GNT2 RAB3C ANO6 KCNH7
EFNB3 U2SURP NEK8 ANKRD53 TBX3 ARTN AKAP12 ACTB BCAR3 H2BC13 TMEM50A NQO1 SLC1A3 RNF14 CNST HCK HSPA2 STX8 MCRS1 HS6ST1 SLC44A4 DBF4 HDC GFER NHERF1
NCK1 TPD52 TSEN34 SLC52A3 RUSC2 JAKMIP1 SULF2 DCTD RAP2A CATSPERZ SF3B6 MLLT11 TICRR CD164 SRC SACK1E ESYT1 AGTRAP HOXC5 PTGFRN FRAT1 LAMTOR1 TRIL TOMM40L CD37
JAK3 CRKL LGI4

Gene set: ChIP_KLF4_18358816
Study: PMID:18358816
